GO term: contact inhibition
Species: Homo sapiens
Database: Gene Ontology annotations
Description: The series of events in which information about the density of cells in a population is received by direct cell-cell contact and is converted into a molecular signal, resulting in the cessation of cell growth or proliferation.
Identifier: GO:0060242
Parent terms: is a detection of cell density
Child terms with annotated genes: negative regulation of cell growth involved in contact inhibition (3); negative regulation of cell proliferation involved in contact inhibition (2)
Aspect: biological process
Evidence codes: IEA electronic annotation; IMP mutant phenotype; NAS non-traceable author statement

Genes annotated directly (3):
- PTPRJ (protein tyrosine phosphatase receptor type J): involved in, NAS PMID:7937872
- SMO (smoothened, frizzled class receptor): involved in, IMP PMID:9422511
- TSPO (translocator protein): involved in, IEA

Further genes annotated to more specific terms (5):
CDHR2, FAP, LATS2, PAK1, STK3
